Organism: Caenorhabditis elegans
Source: WormEnrichr library Phenotype GeneRIF Predicted zscore
Set type: genes predicted for the term from their co-expression with genes already linked to it

Genes (200):
adr-1, afd-1, ags-3, alg-2, ani-1, arrd-1, arrd-4, atf-6, attf-2, atz-1, B0228.6, B0250.12, bath-9, baz-2, bet-2, C05D9.7, C05E11.3, C06B8.7, C06E1.1, C07D10.5, C08F1.10, C16H3.3, C35E7.5, C39B5.2, C40A11.4,
C52B9.8, cam-1, cav-1, cbp-1, cdc-25.2, cdh-4, cdl-1, cdt-1, cec-8, ced-11, ceh-20, ceh-27, ceh-43, ceh-58, ceh-6, ceh-86, cfz-2, chd-3, chd-7, chdp-1, cht-1, citk-1, cls-3, cnt-2, coh-1,
crb-1, cst-1, cyd-1, daf-19, ddr-2, dgn-1, die-1, dip-2, dlg-1, dpy-21, dpy-22, dpy-27, E02D9.1, ebax-1, EEED8.15, efl-3, efn-4, egl-27, elof-1, elt-1, epc-1, epg-7, exc-9, eya-1, F09C8.2,
F13C5.2, F20C5.6, F31A3.5, F33E2.5, F33H2.3, F44F1.6, F46H5.4, F48F7.6, F53B3.5, F53G2.1, F54D5.5, F58H1.5, F59C12.3, faxc-1, fbxc-40, fbxc-51, flcn-1, fox-1, gei-4, gogo-1, grdn-1, hcp-6, hil-2, hil-3, his-24,
his-72, hlh-14, hmg-1.1, hmg-1.2, hmg-11, hmp-1, hrpa-1, hrpr-1, hst-3.2, ife-4, igcm-3, igcm-4, inso-1, inx-2, inx-3, irx-1, jmjd-2, K04B12.2, K10C3.4, kal-1, lbp-1, ldb-1, let-19, let-418, let-526,
lgg-1, lgl-1, lido-9, lin-66, lron-11, lsy-2, lsy-22, M01B2.10, mab-20, madd-2, mec-8, mel-11, mig-13, mig-38, mls-2, mnp-1, ncam-1, nlr-1, nono-1, nova-1, nra-3, nsy-1, pbrm-1, pha-4, phf-10,
pkn-1, pqn-41, ptp-3, pxd-1, R02D5.1, R11G1.7, rabr-1, sax-3, sdn-1, set-16, sex-1, skr-21, sox-2, spat-3, spc-1, spdl-1, sto-1, sup-26, swsn-1, swsn-4, swsn-7, syd-2, sys-1, T09B4.5, T23C6.4,
T24B8.3, T26C12.3, tam-1, tbx-2, ten-1, top-2, tres-1, tsp-21, ubc-3, unc-130, unc-37, unc-5, unc-84, vab-1, W03G11.4, W04A8.4, wnk-1, Y49A10A.2, Y69A2AR.28, Y82E9BR.17, zip-7, ZK1053.4, ZK484.3, ZK512.1, ztf-6

Set: reproductive system physiology variant
